Organism: Macaca mulatta
Source: Gene Ontology annotations
Aspect: biological process
Evidence codes: IBA biological aspect of ancestor; IEA electronic annotation

Genes annotated directly (4):
- SLC1A2 (solute carrier family 1 member 2): involved in, IEA; IBA
- SLC1A1 (solute carrier family 1 member 1): involved in, IEA
- SLC1A6 (solute carrier family 1 member 6): involved in, IEA
- SLC1A3 (solute carrier family 1 member 3): involved in, IBA; IEA

GO term: L-glutamate import across plasma membrane
The directed movement of L-glutamate from outside of a cell, across the plasma membrane and into the cytosol.
Identifier: GO:0098712
Synonyms: L-glutamate import into cell; L-glutamate(1-) import into cell
Parent terms: is a L-glutamate transmembrane transport; is a amino acid import across plasma membrane
